Organism: Saccharomyces cerevisiae S288C
Source: Saccharomyces Genome Database phenotype annotations (part 5 of 11)

Genes whose perturbation gives this phenotype, continued:
- PBR1: overexpression, systematic mutation set PMID:16455487
- MEC1: overexpression, systematic mutation set PMID:16455487; activation, classical genetics, YPD PMID:33169019; reduction of function, classical genetics PMID:33742106
- YDR193W: null, systematic mutation set, nitrogen limitation, gene critical for growth in nitrogen-limited medium PMID:40205732
- UMP1: null, classical genetics, permissive temperature (25°C), strong growth defect PMID:17707236; null, systematic mutation set, lignocellulosic wheat straw hydrolysate (WSH) PMID:25287021
- DIE2: null, systematic mutation set, nitrogen limitation, gene critical for growth in nitrogen-limited medium PMID:40205732
- YMR316C-A: null, systematic mutation set, sulfur limitation, gene critical for growth in sulfur-limited medium PMID:40205732
- CBF1: null, systematic mutation set, lignocellulosic wheat straw hydrolysate (WSH) PMID:25287021
- HGH1: null, systematic mutation set, lignocellulosic wheat straw hydrolysate (WSH) PMID:25287021
- RMI1: null, classical genetics PMID:15889139
- YJR124C: overexpression, systematic mutation set PMID:16455487
- NSG1: overexpression, systematic mutation set PMID:16455487
- YEL045C: overexpression, systematic mutation set PMID:16455487
- HAP2: null, systematic mutation set, nitrogen limitation, gene critical for growth in nitrogen-limited medium PMID:40205732
- IDS2: null, classical genetics, glucose (0.5%) | caloric restriction PMID:30516470; reduction of function, classical genetics, glucose (0.5%) | caloric restriction PMID:30516470
- SMC6: reduction of function, classical genetics, strong growth defect PMID:37012407
- NCE103 (carbonate dehydratase NCE103): null, classical genetics, aerobic conditions PMID:20842438; null, classical genetics, YPD medium, ambient air, growth defect is rescued by elevated CO2 levels PMID:22253597
- VPS60: null, systematic mutation set, sulfur limitation, gene critical for growth in sulfur-limited medium PMID:40205732
- RQC2: null, systematic mutation set, sulfur limitation, gene critical for growth in sulfur-limited medium PMID:40205732
- YDL186W: overexpression, systematic mutation set PMID:16455487
- MGA2: null, systematic mutation set, lignocellulosic wheat straw hydrolysate (WSH) PMID:25287021; null, systematic mutation set, sulfur limitation, gene critical for growth in sulfur-limited medium PMID:40205732; null, classical genetics, iron-deficient | bathophenanthroline disulfonic acid (100μM), substantial growth defect in the null mutant grown under low iron conditions PMID:41988931
- SIP4: overexpression, systematic mutation set PMID:16455487; null, systematic mutation set, sulfur limitation, gene critical for growth in sulfur-limited medium PMID:40205732
- YNR048W: overexpression, systematic mutation set PMID:16455487; null, systematic mutation set, nitrogen limitation, gene critical for growth in nitrogen-limited medium PMID:40205732; null, systematic mutation set, sulfur limitation, gene critical for growth in sulfur-limited medium PMID:40205732
- OPI6 (Dubious open reading frame; unlikely to encode a functional protein, based on available experimental and comparative sequence data; partially overlaps verified gene PMT1/YDL095W; YDL096C is not essential): null, systematic mutation set, nitrogen limitation, gene critical for growth in nitrogen-limited medium PMID:40205732; null, systematic mutation set, sulfur limitation, gene critical for growth in sulfur-limited medium PMID:40205732
- ARP6: null, systematic mutation set, nitrogen limitation, gene critical for growth in nitrogen-limited medium PMID:40205732
- CDC3: conditional, classical genetics, permissive low temperature (27°C) PMID:31990274
- CSF1: null, systematic mutation set, nitrogen limitation, gene critical for growth in nitrogen-limited medium PMID:40205732
- TPK1: overexpression, classical genetics PMID:16751660
- OXR1: overexpression, classical genetics, YPAD, pH7.5 with 10 mM, mild growth impairment on neutral media containing high concentrations of zinc; defect further prono PMID:38589611
- RME1 (Rme1p): null, classical genetics, SCS media containing 2% starch PMID:14668363; overexpression, systematic mutation set PMID:16455487
- MCH2: null, systematic mutation set, nitrogen limitation, gene critical for growth in nitrogen-limited medium PMID:40205732; null, systematic mutation set, sulfur limitation, gene critical for growth in sulfur-limited medium PMID:40205732
- YFT2: null, systematic mutation set, nitrogen limitation, gene critical for growth in nitrogen-limited medium PMID:40205732; null, systematic mutation set, sulfur limitation, gene critical for growth in sulfur-limited medium PMID:40205732
- PTH1: null, systematic mutation set, sulfur limitation, gene critical for growth in sulfur-limited medium PMID:40205732
- SIR2: null, systematic mutation set, nitrogen limitation, gene critical for growth in nitrogen-limited medium PMID:40205732
- RRP12: overexpression, systematic mutation set PMID:16455487
- GDT1: null, systematic mutation set, nitrogen limitation, gene critical for growth in nitrogen-limited medium PMID:40205732; null, systematic mutation set, sulfur limitation, gene critical for growth in sulfur-limited medium PMID:40205732
- YGL235W: null, systematic mutation set, sulfur limitation, gene critical for growth in sulfur-limited medium PMID:40205732
- KIP2: overexpression, systematic mutation set PMID:16455487
- RSM23 (mitochondrial 37S ribosomal protein mS29 RSM23): null, systematic mutation set, nitrogen limitation, gene critical for growth in nitrogen-limited medium PMID:40205732
- ARX1: null, systematic mutation set, lignocellulosic wheat straw hydrolysate (WSH) PMID:25287021
- VPS28 (ESCRT-I subunit protein VPS28): null, systematic mutation set, lignocellulosic wheat straw hydrolysate (WSH) PMID:25287021
- MPO1: null, systematic mutation set, nitrogen limitation, gene critical for growth in nitrogen-limited medium PMID:40205732
- SRB8: null, classical genetics PMID:7501465
- MDJ1: conditional, classical genetics, permissive temperature (24°C) PMID:8168133; overexpression, systematic mutation set PMID:16455487
- TOM22: overexpression, systematic mutation set PMID:16455487
- POM34: null, systematic mutation set, nitrogen limitation, gene critical for growth in nitrogen-limited medium PMID:40205732
- FLC3: overexpression, systematic mutation set PMID:16455487
- YDL062W: null, systematic mutation set, nitrogen limitation, gene critical for growth in nitrogen-limited medium PMID:40205732
- FKH1: overexpression, classical genetics PMID:22438832
- NIP100: null, systematic mutation set, lignocellulosic wheat straw hydrolysate (WSH) PMID:25287021
- RAM1: overexpression, systematic mutation set PMID:16455487
- MSB3: null, systematic mutation set, nitrogen limitation, gene critical for growth in nitrogen-limited medium PMID:40205732
- NOP19: conditional, large-scale survey, permissive temperature (25°C), slow growth at all temperatures PMID:18439903
- DTR1 (Dtr1p): overexpression, systematic mutation set PMID:16455487
- AIM20: null, systematic mutation set, sulfur limitation, gene critical for growth in sulfur-limited medium PMID:40205732
- ECM31: null, systematic mutation set, lignocellulosic wheat straw hydrolysate (WSH) PMID:25287021
- GLY1: null, systematic mutation set, lignocellulosic wheat straw hydrolysate (WSH) PMID:25287021
- ASP1 (asparaginase ASP1): null, systematic mutation set, nitrogen limitation, gene critical for growth in nitrogen-limited medium PMID:40205732
- ERO1: overexpression, systematic mutation set PMID:16455487
- BUL2: null, systematic mutation set, nitrogen limitation, gene critical for growth in nitrogen-limited medium PMID:40205732
- SWP82: overexpression, systematic mutation set PMID:16455487
- MER1: null, systematic mutation set, nitrogen limitation, gene critical for growth in nitrogen-limited medium PMID:40205732; null, systematic mutation set, sulfur limitation, gene critical for growth in sulfur-limited medium PMID:40205732
- KIP3: overexpression, systematic mutation set, class 1 gene, negatively impacts growth for strains containing two chromosomes, 2B (2-chromosome Boe PMID:39043187; null, systematic mutation set, sulfur limitation, gene critical for growth in sulfur-limited medium PMID:40205732
- DNF3: null, systematic mutation set, sulfur limitation, gene critical for growth in sulfur-limited medium PMID:40205732
- ZPS1: null, systematic mutation set, nitrogen limitation, gene critical for growth in nitrogen-limited medium PMID:40205732
- SSQ1: null, classical genetics, permissive temperature (30°C), severe growth defect; pinpoint sized colonies after 7 days PMID:8707841; null, classical genetics, severe growth defect PMID:18843040; null, systematic mutation set, lignocellulosic wheat straw hydrolysate (WSH) PMID:25287021
- INO80: null, systematic mutation set, anaerobic conditions (YPD plus ergosterol and Tween-80 in th, heterozygous null mutants were sporulated, dissected, and incubated anaerobically to test growth of  PMID:16630279; null, classical genetics PMID:39853180
- RRG9: null, large-scale survey, slow growth at 16, 28 and 36 deg C PMID:10407277
- MPH3: overexpression, systematic mutation set PMID:16455487
- YDR003W-A: null, systematic mutation set, nitrogen limitation, gene critical for growth in nitrogen-limited medium PMID:40205732; null, systematic mutation set, sulfur limitation, gene critical for growth in sulfur-limited medium PMID:40205732
- TOS6: null, systematic mutation set, nitrogen limitation, gene critical for growth in nitrogen-limited medium PMID:40205732; null, systematic mutation set, sulfur limitation, gene critical for growth in sulfur-limited medium PMID:40205732
- PSP2: null, systematic mutation set, nitrogen limitation, gene critical for growth in nitrogen-limited medium PMID:40205732; null, systematic mutation set, sulfur limitation, gene critical for growth in sulfur-limited medium PMID:40205732
- YER175W-A: null, systematic mutation set, sulfur limitation, gene critical for growth in sulfur-limited medium PMID:40205732
- EUC1: overexpression, systematic mutation set PMID:16455487; null, systematic mutation set, nitrogen limitation, gene critical for growth in nitrogen-limited medium PMID:40205732
- LAP3: overexpression, systematic mutation set PMID:16455487; null, systematic mutation set, nitrogen limitation, gene critical for growth in nitrogen-limited medium PMID:40205732
- AIM14: overexpression, systematic mutation set PMID:16455487
- PKC1: overexpression, classical genetics, reduction in growth of between 10- and 1000-fold depending on the level of overexpression of hyperac PMID:34947031
- VMS1: null, systematic mutation set, lignocellulosic wheat straw hydrolysate (WSH) PMID:25287021
- POL30: reduction of function, classical genetics, slightly reduced growth PMID:27258147; reduction of function, classical genetics, dramatically reduced growth PMID:27258147
- MIN10: null, systematic mutation set, sulfur limitation, gene critical for growth in sulfur-limited medium PMID:40205732
- YKR032W: null, systematic mutation set, nitrogen limitation, gene critical for growth in nitrogen-limited medium PMID:40205732; null, systematic mutation set, sulfur limitation, gene critical for growth in sulfur-limited medium PMID:40205732
- SUI1: reduction of function, classical genetics PMID:19751744
- YBR182C-A: null, systematic mutation set, sulfur limitation, gene critical for growth in sulfur-limited medium PMID:40205732
- ZRC1: null, systematic mutation set, nitrogen limitation, gene critical for growth in nitrogen-limited medium PMID:40205732; null, systematic mutation set, sulfur limitation, gene critical for growth in sulfur-limited medium PMID:40205732
- PEX13: overexpression, systematic mutation set PMID:16455487; null, systematic mutation set, sulfur limitation, gene critical for growth in sulfur-limited medium PMID:40205732
- MSC7: overexpression, systematic mutation set PMID:16455487
- PTC1: null, systematic mutation set, nitrogen limitation, gene critical for growth in nitrogen-limited medium PMID:40205732; null, systematic mutation set, sulfur limitation, gene critical for growth in sulfur-limited medium PMID:40205732
- KRE29 (Smc5-Smc6 complex subunit KRE29): reduction of function, classical genetics, severe growth defect PMID:38890552
- LOA1: overexpression, systematic mutation set PMID:16455487; null, systematic mutation set, lignocellulosic wheat straw hydrolysate (WSH) PMID:25287021; null, systematic mutation set, nitrogen limitation, gene critical for growth in nitrogen-limited medium PMID:40205732
- CIT1: overexpression, systematic mutation set PMID:16455487
- NMA1 (nicotinamide-nucleotide adenylyltransferase NMA1): null, systematic mutation set, nitrogen limitation, gene critical for growth in nitrogen-limited medium PMID:40205732
- MRPL25: null, classical genetics, slow growth on glucose (YPD); rapidly accumulates suppressors PMID:33093184
- TUP1: reduction of function, classical genetics, slow growth relative to wt at all temperatures (25, 30 and 37 deg C); growth defect is greater in a  PMID:34849878
- MSK1: null, systematic mutation set, nitrogen limitation, gene critical for growth in nitrogen-limited medium PMID:40205732
- HMI1: null, classical genetics PMID:10077188
- CIM1 (mitochondrial HMG-box protein CIM1): null, systematic mutation set, nitrogen limitation, gene critical for growth in nitrogen-limited medium PMID:40205732; null, systematic mutation set, sulfur limitation, gene critical for growth in sulfur-limited medium PMID:40205732
- JJJ1: null, classical genetics PMID:27067354
- TOG1: overexpression, systematic mutation set, class 3 gene, negatively impacts growth for strains with 16 chromosomes but not those containing two PMID:39043187
- REV1 (deoxycytidyl transferase): null, systematic mutation set, nitrogen limitation, gene critical for growth in nitrogen-limited medium PMID:40205732; null, systematic mutation set, sulfur limitation, gene critical for growth in sulfur-limited medium PMID:40205732
- SRP40: overexpression, systematic mutation set PMID:16455487
- NRS1: overexpression, systematic mutation set PMID:16455487; null, systematic mutation set, nitrogen limitation, gene critical for growth in nitrogen-limited medium PMID:40205732
- RAP1: overexpression, systematic mutation set PMID:16455487; repressible, classical genetics, 5‐Adamantyl‐IAA dependent growth retardation PMID:38923089
- EMC3: null, systematic mutation set, sulfur limitation, gene critical for growth in sulfur-limited medium PMID:40205732
- MNS1 (mannosyl-oligosaccharide 1,2-alpha-mannosidase): null, systematic mutation set, sulfur limitation, gene critical for growth in sulfur-limited medium PMID:40205732
- YPL264C: null, systematic mutation set, sulfur limitation, gene critical for growth in sulfur-limited medium PMID:40205732
- CSR1: overexpression, systematic mutation set PMID:16455487; null, systematic mutation set, lignocellulosic wheat straw hydrolysate (WSH) PMID:25287021
- MNL2: overexpression, systematic mutation set PMID:16455487; null, classical genetics, elevated temperature (37°C), slow growth at elevated temperature; suppressed by loss of MNS1 PMID:36217443
- TSR3: null, systematic mutation set, nitrogen limitation, gene critical for growth in nitrogen-limited medium PMID:40205732
- INA1: null, systematic mutation set, sulfur limitation, gene critical for growth in sulfur-limited medium PMID:40205732
- MRPL9: null, systematic mutation set, nitrogen limitation, gene critical for growth in nitrogen-limited medium PMID:40205732
- RDI1: overexpression, classical genetics PMID:8051050; null, systematic mutation set, lignocellulosic wheat straw hydrolysate (WSH) PMID:25287021
- YRF1-6: null, systematic mutation set, sulfur limitation, gene critical for growth in sulfur-limited medium PMID:40205732
- OPI1: null, classical genetics, S. cerevisiae forms a mat on low-agar plates; disruption of OPI1 perturbs mat formation PMID:16896211
- MSS11: null, systematic mutation set, nitrogen limitation, gene critical for growth in nitrogen-limited medium PMID:40205732; null, systematic mutation set, sulfur limitation, gene critical for growth in sulfur-limited medium PMID:40205732
- HRB1: null, systematic mutation set, nitrogen limitation, gene critical for growth in nitrogen-limited medium PMID:40205732
- CQD1: overexpression, systematic mutation set PMID:16455487; overexpression, classical genetics, dramatically reduced growth; exacerbated when CQD2 is overexpressed PMID:37073556; overexpression, classical genetics, dramatically reduced growth PMID:37073556
- RHO4: null, systematic mutation set, nitrogen limitation, gene critical for growth in nitrogen-limited medium PMID:40205732
- PKR1: null, homozygous diploid, systematic mutation set, low iron level in media PMID:14594803; null, systematic mutation set, lignocellulosic wheat straw hydrolysate (WSH) PMID:25287021
- RPL39: null, classical genetics, YPD PMID:22377630
- OPI8: null, systematic mutation set, nitrogen limitation, gene critical for growth in nitrogen-limited medium PMID:40205732; null, systematic mutation set, sulfur limitation, gene critical for growth in sulfur-limited medium PMID:40205732
- YIP1: overexpression, systematic mutation set PMID:16455487
- NUP53: overexpression, systematic mutation set PMID:16455487; overexpression, classical genetics, toxic; extreme growth defects at 30 and 37°C; toxicity is dependent on the amphipathic helix as nup5 PMID:37154843; null, systematic mutation set, sulfur limitation, gene critical for growth in sulfur-limited medium PMID:40205732
- RPS11B: null, systematic mutation set, sulfur limitation, gene critical for growth in sulfur-limited medium PMID:40205732
- SRC1: null, systematic mutation set, nitrogen limitation, gene critical for growth in nitrogen-limited medium PMID:40205732; null, systematic mutation set, sulfur limitation, gene critical for growth in sulfur-limited medium PMID:40205732
- YND1: null, classical genetics PMID:16227198
- YPT1: overexpression, systematic mutation set PMID:16455487
- YPR063C: null, systematic mutation set, sulfur limitation, gene critical for growth in sulfur-limited medium PMID:40205732
- SKO1: null, systematic mutation set, nitrogen limitation, gene critical for growth in nitrogen-limited medium PMID:40205732; null, systematic mutation set, sulfur limitation, gene critical for growth in sulfur-limited medium PMID:40205732
- SPG4: null, systematic mutation set, nitrogen limitation, gene critical for growth in nitrogen-limited medium PMID:40205732
- ARP4: conditional, classical genetics, permissive temperature (28°C), significant extension of doubling time relative to wt, as calculated during budding lifespan determi PMID:36078161
- GIS2: overexpression, systematic mutation set PMID:16455487
- RBS1: overexpression, systematic mutation set PMID:16455487
- COQ21: null, systematic mutation set, nitrogen limitation, gene critical for growth in nitrogen-limited medium PMID:40205732
- SIS1: null, systematic mutation set, anaerobic conditions (YPD plus ergosterol and Tween-80 in th, heterozygous null mutants were sporulated, dissected, and incubated anaerobically to test growth of  PMID:16630279; reduction of function, classical genetics, growth defect in an [rnq-] strain PMID:32497100
- BMH2: overexpression, classical genetics, YPGal PMID:10556507
- VMA22: null, systematic mutation set, lignocellulosic wheat straw hydrolysate (WSH) PMID:25287021
- YOL097W-A: null, systematic mutation set, sulfur limitation, gene critical for growth in sulfur-limited medium PMID:40205732
- GUT1: null, systematic mutation set, nitrogen limitation, gene critical for growth in nitrogen-limited medium PMID:40205732
- TIP1 (putative lipase): null, systematic mutation set, nitrogen limitation, gene critical for growth in nitrogen-limited medium PMID:40205732
- JSN1 (Jsn1p): overexpression, systematic mutation set PMID:16455487
- POL32: overexpression, systematic mutation set PMID:16455487
- RPL9A: overexpression, systematic mutation set PMID:16455487
- PDC1: reduction of function, classical genetics PMID:10231381
- PMT4: overexpression, systematic mutation set PMID:16455487; null, systematic mutation set, nitrogen limitation, gene critical for growth in nitrogen-limited medium PMID:40205732
- FAB1: null, systematic mutation set, lignocellulosic wheat straw hydrolysate (WSH) PMID:25287021; dominant negative, classical genetics, elevated temperature (37°C), increased heat sensitivity at 37°C in wt cells expressing a mutated lipid kinase with mutant cells c PMID:39536411; dominant negative, classical genetics, permissive temperature (27°C), reduced growth at 27°C and 30°C in wt cells expressing a mutated lipid kinase with mutant cells comp PMID:39536411
- MPC2: overexpression, systematic mutation set PMID:16455487
- YDR114C: null, systematic mutation set, sulfur limitation, gene critical for growth in sulfur-limited medium PMID:40205732
- BUD21: null, systematic mutation set, lignocellulosic wheat straw hydrolysate (WSH) PMID:25287021
- YCR095W-A: null, systematic mutation set, lignocellulosic wheat straw hydrolysate (WSH) PMID:25287021; null, systematic mutation set, nitrogen limitation, gene critical for growth in nitrogen-limited medium PMID:40205732
- NBP1: reduction of function, classical genetics, weak slow growth when N-terminal part of bipartite NLS is mutated PMID:21785410
- FLC1: null, systematic mutation set, sulfur limitation, gene critical for growth in sulfur-limited medium PMID:40205732
- OSM1: null, systematic mutation set, sulfur limitation, gene critical for growth in sulfur-limited medium PMID:40205732
- KIN2: overexpression, classical genetics, dramatic reduction in growth PMID:27096577; null, systematic mutation set, nitrogen limitation, gene critical for growth in nitrogen-limited medium PMID:40205732
- STU2: reduction of function, classical genetics, growth defect relative to wt PMID:40576560
- YML116W-A: null, systematic mutation set, nitrogen limitation, gene critical for growth in nitrogen-limited medium PMID:40205732; null, systematic mutation set, sulfur limitation, gene critical for growth in sulfur-limited medium PMID:40205732
- PHO81: overexpression, systematic mutation set PMID:16455487
- IZH3: null, systematic mutation set, nitrogen limitation, gene critical for growth in nitrogen-limited medium PMID:40205732
- CTR9 (Ctr9p): null, classical genetics, permissive temperature (30°C) PMID:12395202
- VPS65: null, systematic mutation set, lignocellulosic wheat straw hydrolysate (WSH) PMID:25287021
- LSM7: null, systematic mutation set, lignocellulosic wheat straw hydrolysate (WSH) PMID:25287021
- YME2: null, systematic mutation set, sulfur limitation, gene critical for growth in sulfur-limited medium PMID:40205732
- APE4: null, systematic mutation set, sulfur limitation, gene critical for growth in sulfur-limited medium PMID:40205732
- RTG2: reduction of function, classical genetics PMID:28472157
- RPC11: reduction of function, classical genetics, slow growth at 30°C, that is intensified at 22°C PMID:40651364
- JJJ2: overexpression, systematic mutation set PMID:16455487
- CLB4: overexpression, systematic mutation set PMID:16455487
- SNO1: null, systematic mutation set, nitrogen limitation, gene critical for growth in nitrogen-limited medium PMID:40205732; null, systematic mutation set, sulfur limitation, gene critical for growth in sulfur-limited medium PMID:40205732
- GPA2: null, systematic mutation set, nitrogen limitation, gene critical for growth in nitrogen-limited medium PMID:40205732
- PXR1: null, classical genetics PMID:12107183; overexpression, systematic mutation set PMID:16455487
- MRPL17: null, systematic mutation set, nitrogen limitation, gene critical for growth in nitrogen-limited medium PMID:40205732
- SEC23 (GTPase-activating protein SEC23): overexpression, systematic mutation set PMID:16455487
- DBP7: null, classical genetics PMID:10375630; repressible, classical genetics PMID:16449635
- CAX4: null, classical genetics PMID:12198133
- MPP6: null, systematic mutation set, sulfur limitation, gene critical for growth in sulfur-limited medium PMID:40205732
- ATG41: overexpression, systematic mutation set PMID:16455487
- AHT1: null, systematic mutation set, sulfur limitation, gene critical for growth in sulfur-limited medium PMID:40205732
- BCL1: null, systematic mutation set, sulfur limitation, gene critical for growth in sulfur-limited medium PMID:40205732
- RPM2: null, systematic mutation set, anaerobic conditions (YPD plus ergosterol and Tween-80 in th, heterozygous null mutants were sporulated, dissected, and incubated anaerobically to test growth of  PMID:16630279
- TSA1: null, classical genetics, zinc deficiency PMID:24022485; null, systematic mutation set, nitrogen limitation, gene critical for growth in nitrogen-limited medium PMID:40205732
- MLF3: overexpression, systematic mutation set PMID:16455487
- YER187W: overexpression, systematic mutation set PMID:16455487
- LIP2: null, systematic mutation set, nitrogen limitation, gene critical for growth in nitrogen-limited medium PMID:40205732
- MCM16: null, systematic mutation set, sulfur limitation, gene critical for growth in sulfur-limited medium PMID:40205732
- PRP5: overexpression, systematic mutation set PMID:16455487
- VRL1: null, systematic mutation set, nitrogen limitation, gene critical for growth in nitrogen-limited medium PMID:40205732
- FRS2: reduction of function, classical genetics PMID:27226603
- YGR111W: overexpression, systematic mutation set PMID:16455487; null, systematic mutation set, nitrogen limitation, gene critical for growth in nitrogen-limited medium PMID:40205732
- YLR345W: null, systematic mutation set, nitrogen limitation, gene critical for growth in nitrogen-limited medium PMID:40205732; null, systematic mutation set, sulfur limitation, gene critical for growth in sulfur-limited medium PMID:40205732
- ORA1: null, systematic mutation set, sulfur limitation, gene critical for growth in sulfur-limited medium PMID:40205732
- VMA4: null, classical genetics, YPAD, pH7.5 with 150 mM CaCl2, strong growth defect in neutral media containing zinc or calcium PMID:38589611
- YDR467C: null, systematic mutation set, nitrogen limitation, gene critical for growth in nitrogen-limited medium PMID:40205732; null, systematic mutation set, sulfur limitation, gene critical for growth in sulfur-limited medium PMID:40205732
- YOR170W: overexpression, systematic mutation set PMID:16455487
- TRP1 (phosphoribosylanthranilate isomerase TRP1): null, classical genetics PMID:29978260
- MLO1: null, systematic mutation set, sulfur limitation, gene critical for growth in sulfur-limited medium PMID:40205732
- TPS3: null, systematic mutation set, sulfur limitation, gene critical for growth in sulfur-limited medium PMID:40205732
- VMA8: null, homozygous diploid, systematic mutation set, low iron level in media PMID:14594803; null, systematic mutation set, lignocellulosic wheat straw hydrolysate (WSH) PMID:25287021
- CDC7: conditional, classical genetics, elevated temperature (34°C), impaired growth above 26 °C PMID:3325731
- MBP1: overexpression, systematic mutation set PMID:16455487; null, systematic mutation set, nitrogen limitation, gene critical for growth in nitrogen-limited medium PMID:40205732
- MRL1 (Mrl1p): null, systematic mutation set, sulfur limitation, gene critical for growth in sulfur-limited medium PMID:40205732
- YMR007W: null, systematic mutation set, nitrogen limitation, gene critical for growth in nitrogen-limited medium PMID:40205732; null, systematic mutation set, sulfur limitation, gene critical for growth in sulfur-limited medium PMID:40205732
- DCC1 (Dcc1p): null, systematic mutation set, lignocellulosic wheat straw hydrolysate (WSH) PMID:25287021; null, systematic mutation set, nitrogen limitation, gene critical for growth in nitrogen-limited medium PMID:40205732
- COS111: overexpression, systematic mutation set PMID:16455487
- YML034C-A: null, systematic mutation set, sulfur limitation, gene critical for growth in sulfur-limited medium PMID:40205732
- SPT20: null, classical genetics PMID:33831401
- CHK1: overexpression, systematic mutation set PMID:16455487
- ROY1: null, systematic mutation set, sulfur limitation, gene critical for growth in sulfur-limited medium PMID:40205732
- IOC3: overexpression, systematic mutation set PMID:16455487; null, systematic mutation set, nitrogen limitation, gene critical for growth in nitrogen-limited medium PMID:40205732
- RPB9: null, systematic mutation set, lignocellulosic wheat straw hydrolysate (WSH) PMID:25287021
- FIP1 (cleavage polyadenylation factor subunit FIP1): overexpression, systematic mutation set PMID:16455487
- PIG2: overexpression, systematic mutation set PMID:16455487
- YTA7: null, systematic mutation set, lignocellulosic wheat straw hydrolysate (WSH) PMID:25287021
- BIK1: overexpression, systematic mutation set PMID:16455487
- PPG1: overexpression, systematic mutation set PMID:16455487
- LRO1: null, systematic mutation set, nitrogen limitation, gene critical for growth in nitrogen-limited medium PMID:40205732; null, systematic mutation set, sulfur limitation, gene critical for growth in sulfur-limited medium PMID:40205732
- ATG33: null, systematic mutation set, sulfur limitation, gene critical for growth in sulfur-limited medium PMID:40205732
- RPT1 (proteasome regulatory particle base subunit RPT1): reduction of function, classical genetics PMID:9724628; reduction of function, classical genetics PMID:22493437
- ALD6: null, classical genetics, glucose-containing, decreased reproductive capacity with the density of the cell population reduced by 80% after 12 hour PMID:39273244
- PEX31: null, systematic mutation set, nitrogen limitation, gene critical for growth in nitrogen-limited medium PMID:40205732
- MRPL39: null, systematic mutation set, sulfur limitation, gene critical for growth in sulfur-limited medium PMID:40205732
- ELP3: null, classical genetics, lag time upon introduction to new growth conditions; increased lag time relative to wild type PMID:10024884; null, classical genetics, lag time upon introduction to new growth conditions; increased lag time relative to wild type PMID:11296232

Phenotype: vegetative growth: decreased
Growth under standard culture conditions (liquid or solid media).
Child terms with annotated genes: vegetative growth: decreased (glucose) (1); vegetative growth: decreased (5-hydroxymethylfurfural | acetic acid | furfural) (214); vegetative growth: decreased (phenylalanine) (1); vegetative growth: decreased (D-glucose) (1); vegetative growth: decreased (paraquat) (1); vegetative growth: decreased (iron(2+) sulfate) (1); vegetative growth: decreased (tyrosine) (1); vegetative growth: decreased (sirolimus) (2); vegetative growth: decreased (sodium chloride) (2); vegetative growth: decreased (D-serine) (1); vegetative growth: decreased (lithium chloride) (1); vegetative growth: decreased (6-azauracil) (1); vegetative growth: decreased (cadmium(2+)) (1); vegetative growth: decreased (thiamine(1+)) (1); vegetative growth: decreased (zinc dichloride) (2); vegetative growth: decreased (oleate) (1)
